# cellular response to hyperoxia

Organism: Bos taurus
Source: Gene Ontology annotations
Aspect: biological process
Evidence codes: ISS sequence or structural similarity

Any process that results in a change in state or activity of a cell (in terms of movement, secretion, enzyme production, gene expression, etc.) as a result of a stimulus indicating increased oxygen tension.

Genes annotated directly (1):
- FOXO1 (forkhead box O1): involved in, ISS

Identifier: GO:0071455
Synonyms: cellular response to hyperoxic stress; cellular response to increased oxygen tension
Parent terms: is a cellular response to increased oxygen levels; is a response to hyperoxia; is a cellular response to chemical stress
